Gene list: abnormal sensorimotor gating
Species: Mus musculus (genes given as human orthologs)
Database: Harmonizome dataset MPO Gene-Phenotype Associations
Description: malfunction of the process by which inhibitory neural pathways filter multiple stimuli and allow attention to be focused on one stimulus; usually measured by pre-pulse inhibition (PPI) (Mammalian Phenotype Ontology, MP_0002634)
Link: http://www.informatics.jax.org/searches/Phat.cgi?id=MP:0002634
Set type: phenotype
Association: gene-phenotype associations from phenotyping studies of knockout mice
Measurement: association by various assays depending on phenotype

Genes (12):
- AP3D1 (adaptor related protein complex 3 subunit delta 1)
- ATP1A3 (ATPase Na+/K+ transporting subunit alpha 3)
- CDS2 (CDP-diacylglycerol synthase 2)
- DHRS3 (dehydrogenase/reductase 3)
- DVL1 (dishevelled segment polarity protein 1)
- FZD3 (frizzled class receptor 3)
- ICAM5 (intercellular adhesion molecule 5)
- POMK (protein O-mannose kinase)
- SLC6A1 (solute carrier family 6 member 1)
- SLC6A9 (solute carrier family 6 member 9)
- SP4 (Sp4 transcription factor)
- TYROBP (transmembrane immune signaling adaptor TYROBP)
